Gene list: PMC3149084__F2
Species: Homo sapiens
Database: Harmonizome dataset PFOCR Pathway Figure Associations 2023
Description: Single-run analysis of the yeast proteome by LC MS/MS (Pathway Figure Optical Character Recognition, )
Study: PMC3149084
Link: https://pfocr.wikipathways.org/figures/PMC3149084__F2.html
Set type: pathway

Genes (12):
- IDH2 (isocitrate dehydrogenase (NADP(+)) 2)
- LAT (linker for activation of T cells)
- IDH1 (isocitrate dehydrogenase (NADP(+)) 1)
- PGM2 (phosphoglucomutase 2)
- ADH4 (alcohol dehydrogenase 4 (class II), pi polypeptide)
- ACO1 (aconitase 1)
- ACO2 (aconitase 2)
- FBP1 (fructose-bisphosphatase 1)
- PGM3 (phosphoglucomutase 3)
- CIT (citron rho-interacting serine/threonine kinase)
- ENO2 (enolase 2)
- MDH1 (malate dehydrogenase 1)
